# positive regulation of heparan sulfate proteoglycan biosynthetic process (GO:0010909)

Organism: Mus musculus
Source: miEAA, GO Annotations indirect mature

microRNAs (18):
mmu-miR-124-3p, mmu-miR-155-5p, mmu-miR-17-5p, mmu-miR-185-5p, mmu-miR-200a-3p, mmu-miR-203-5p, mmu-miR-210-3p, mmu-miR-324-3p, mmu-miR-344d-3p, mmu-miR-344e-3p, mmu-miR-362-5p, mmu-miR-410-3p, mmu-miR-434-3p, mmu-miR-466f-3p, mmu-miR-680, mmu-miR-690, mmu-miR-703, mmu-miR-9-5p
